Port-Wine Stain
Homo sapiens, DisGeNET, all sources

UMLS: C0235752
Class: Congenital Abnormality

Score 0.3 or more (2):
GNAQ, RASA1

Score 0.1 to 0.3 (37):
- PIK3CA (phosphatidylinositol-4,5-bisphosphate 3-kinase catalytic subunit alpha)
- CDKN1C (cyclin dependent kinase inhibitor 1C)
- CYP1B1 (cytochrome P450 family 1 subfamily B member 1)
- DVL1 (dishevelled segment polarity protein 1)
- DVL3 (dishevelled segment polarity protein 3)
- ELN (elastin)
- FGFR1 (fibroblast growth factor receptor 1)
- GTF2I (general transcription factor IIi)
- IGF2 (insulin like growth factor 2)
- KCNQ1 (potassium voltage-gated channel subfamily Q member 1)
- KRAS (KRas proto-oncogene, GTPase)
- LIMK1 (LIM domain kinase 1)
- LTBP2 (latent transforming growth factor beta binding protein 2)
- MIPEP (mitochondrial intermediate peptidase)
- MYOC (myocilin)
- ROR2 (ROR family WNT receptor 2)
- RAD51 (RAD51 recombinase)
- RAF1 (Raf-1 proto-oncogene, serine/threonine kinase)
- RFC2 (replication factor C subunit 2)
- TEK (TEK receptor tyrosine kinase)
- TFAP2A (transcription factor AP-2 alpha)
- TSC1 (TSC complex subunit 1)
- TSC2 (TSC complex subunit 2)
- CLIP2 (CAP-Gly domain containing linker protein 2)
- WNT5A (Wnt family member 5A)
- BAZ1B (bromodomain adjacent to zinc finger domain 1B)
- GTF2IRD1 (GTF2I repeat domain containing 1)
- KCNQ1OT1 (KCNQ1 opposite strand/antisense transcript 1)
- RHOBTB2 (Rho related BTB domain containing 2)
- TBL2 (transducin beta like 2)
- ASXL2 (ASXL transcriptional regulator 2)
- KLHL7 (kelch like family member 7)
- NXN (nucleoredoxin)
- NEK9 (NIMA related kinase 9)
- ASXL1 (ASXL transcriptional regulator 1)
- H19 (H19 imprinted maternally expressed transcript)
- H19-ICR

Score below 0.1, mostly text-mined (7):
PIK3CB, PIK3CD, PIK3CG, BRAF, FN1, KDR, VEGFA
